Organism: Homo sapiens
Source: DisGeNET, all sources
Class: Finding

Score 0.1 to 0.3 (23):
- ACTB (actin beta)
- ACTG1 (actin gamma 1)
- EIF2S3 (eukaryotic translation initiation factor 2 subunit gamma)
- EXT2 (exostosin glycosyltransferase 2)
- FGFR2 (fibroblast growth factor receptor 2)
- FLNA (filamin A)
- HNRNPK (heterogeneous nuclear ribonucleoprotein K)
- KMT2A (lysine methyltransferase 2A)
- MUSK (muscle associated receptor tyrosine kinase)
- MYCN (MYCN proto-oncogene, bHLH transcription factor)
- SHH (sonic hedgehog signaling molecule)
- TAF1 (TATA-box binding protein associated factor 1)
- TBX2 (T-box transcription factor 2)
- TGIF1 (TGFB induced factor homeobox 1)
- KDM6A (lysine demethylase 6A)
- KMT2D (lysine methyltransferase 2D)
- TP63 (tumor protein p63)
- CILK1 (ciliogenesis associated kinase 1)
- PHF21A (PHD finger protein 21A)
- EPG5 (ectopic P-granules 5 autophagy tethering factor)
- ALX4 (ALX homeobox 4)
- LMBR1 (limb development membrane protein 1)
- COLEC11 (collectin subfamily member 11)

Disease: Depressed nasal tip
UMLS: C1859717
